Compound: Darifenacin hydrobromide
Species: Homo sapiens
Database: DSigDB
Evidence: text mining of abstracts

Genes named with it (1):
- CDT1 (chromatin licensing and DNA replication factor 1): PMID 22390261, 21826715, 21826715, 21392072, 21392072
